# glycerophospholipid metabolic pathway

Organism: Rattus norvegicus
Source: Rat Genome Database Pathway Ontology annotations
Evidence codes: IEA electronic annotation; ISO sequence orthology

Those metabolic reactions involved in the synthesis, utilization and/or degradation of glycerophospholipids, also known as phospholipids. They are key components of membranes and some are also involved in signaling.

Genes annotated directly (2):
- Ptpmt1 (protein tyrosine phosphatase, mitochondrial 1): ISO from SMPDB
- Gde1 (glycerophosphodiester phosphodiesterase 1): ISO from SMPDB

Genes annotated directly: IEA from KEGG; ISO from SMPDB (25):
- Ache (acetylcholinesterase)
- Agpat1 (1-acylglycerol-3-phosphate O-acyltransferase 1)
- Cdipt (CDP-diacylglycerol--inositol 3-phosphatidyltransferase)
- Cds1 (CDP-diacylglycerol synthase 1)
- Chat (choline O-acetyltransferase)
- Chka (choline kinase alpha)
- Chpt1 (choline phosphotransferase 1)
- Crls1 (cardiolipin synthase 1)
- Dgka (diacylglycerol kinase, alpha)
- Gpam (glycerol-3-phosphate acyltransferase, mitochondrial)
- Gpd1 (glycerol-3-phosphate dehydrogenase 1)
- Gpd2 (glycerol-3-phosphate dehydrogenase 2)
- Lypla1 (lysophospholipase 1)
- Pcyt1a (phosphate cytidylyltransferase 1A, choline)
- Pemt (phosphatidylethanolamine N-methyltransferase)
- Pgs1 (phosphatidylglycerophosphate synthase 1)
- Phospho1 (phosphoethanolamine/phosphocholine phosphatase 1)
- Pisd (phosphatidylserine decarboxylase)
- Pla2g15 (phospholipase A2, group XV)
- Pla2g2d (phospholipase A2, group IID)
- Pla2g4b (phospholipase A2 group IVB)
- Pld2 (phospholipase D2)
- Plpp1 (phospholipid phosphatase 1)
- Ptdss1 (phosphatidylserine synthase 1)
- Ptdss2 (phosphatidylserine synthase 2)

Genes annotated directly: IEA from KEGG (51):
Mboat1 Lypla2 Lpcat3 Pla2g2f Plpp2 Plpp3 Chkb Cds2 Pla2g12a Lclat1 Dgkb Mboat2 Pla2g2c Cept1 Pcyt2 Pld1 Dgkz Pla2g4a Pla2g2a Etnk1 Pla2g3 Lpcat4 Pla2g6 Agpat2 Dgki
Tafazzin Gpat4 Pla2g12b Pla2g4e Pla2g10 Dgkg Gpat2 Pnpla7 Pla2g4f Pla2g1b Lcat Dgkd Agpat4 Gpd1l Gnpat Lpgat1 Plb1 Agpat3 Dgkq Lpcat2 Lpcat1 Pla2g5 Pnpla6 Gpat3 Pcyt1b
Etnk2

Further genes annotated to more specific terms (28):
Agps, Inpp5d, Egfr, Becn1, Cycs, Pik3r4, Inpp4b, Nme4, Pik3r1, Pik3c3, Tamm41, Pik3ca, Inpp5e, Pik3c2a, Synj1, Pten, Pi4ka, Erbb2, Ambra1, Pip4k2a, Pikfyve, Pik3cd, Pip5k1a, Vac14, Ckmt1,
Plscr3, Fig4, Plcb1

Identifier: PW:0000354
Parent terms: is a lipid metabolic pathway
Child terms with annotated genes: phosphatidylglycerol metabolic pathway (9); plasmalogen metabolic pathway (5); phosphatidylinositol metabolic pathway (23)
